Organism: Gallus gallus
Source: Gene Ontology annotations
Aspect: cellular component
Evidence codes: IBA biological aspect of ancestor; IEA electronic annotation; ISS sequence or structural similarity

Genes annotated directly (3):
- TTC37 (tetratricopeptide repeat domain 37): part of, IEA; IBA
- SKIV2L (Ski2 like RNA helicase): part of, IBA; IEA
- WDR61 (WD repeat domain 61): part of, IEA; ISS

GO term: Ski complex
A protein complex that regulates RNA degradation by the exosome complex. In Saccharomyces the complex has a heterotetrameric stoichiometry consisting of one copy each of Ski2p and Ski3 and two copies of Ski8p.
Identifier: GO:0055087
Parent terms: is a protein-containing complex; part of cytoplasm
